Organism: Drosophila melanogaster
Source: TFLink, small- and large-scale evidence

Targets (139):
- mRpL20 (mitochondrial ribosomal protein L20)
- CG17294 (uncharacterized protein)
- Pih1D1 (PIH1 domain containing 1)
- CG1907 (uncharacterized protein)
- MFS10 (Major Facilitator Superfamily Transporter 10)
- CG2608 (uncharacterized protein)
- Setd3 (SET domain containing 3)
- Uba2 (Ubiquitin-like activating enzyme 2)
- Mtl (Mig-2-like)
- Keap1 (Keap1)
- CG13921-RC
- CG13876-RA
- Gnpat (Glyceronephosphate O-acyltransferase)
- HmgZ (HMG protein Z)
- ckn (caskin)
- shep (alan shepard)
- CG9815 (uncharacterized protein)
- pdgy (pudgy)
- CG10747 (uncharacterized protein)
- CG42240 (uncharacterized protein)
- Ssl1 (Suppressor of stem-loop mutation)
- RpS3A (Ribosomal protein S3A)
- Fhos (Formin homology 2 domain containing)
- gw (gawky)
- Polr2H (RNA polymerase II, I and III subunit H)
- CG5953 (uncharacterized protein)
- PIG-G (Phosphatidylinositol glycan anchor biosynthesis class G)
- rumi (rumi)
- PIG-F (Phosphatidylinositol glycan anchor biosynthesis class F)
- CG31638 (uncharacterized protein)
- Dpit47 (DNA polymerase interacting tpr containing protein of 47kD)
- CG11247 (uncharacterized protein)
- Hsp27 (Heat shock protein 27)
- CG7789 (uncharacterized protein)
- Etfb (Electron transfer flavoprotein beta subunit)
- Usp12-46 (Ubiquitin-specific protease 12/46)
- CG1632 (uncharacterized protein)
- Gyg (Glycogenin)
- phr6-4 ((6-4)-photolyase)
- yps (ypsilon schachtel)
- Pax (Paxillin)
- bbx (bobby sox)
- CG1275 (uncharacterized protein)
- Kal1 (Kallmann syndrome 1)
- prage (prage)
- Chro (Chromator)
- CG13876 (uncharacterized protein)
- gish (gilgamesh)
- Ugalt (UDP-galactose transporter)
- CG1635 (uncharacterized protein)
- CG4820 (uncharacterized protein)
- CG4586 (uncharacterized protein)
- gukh (GUK-holder)
- Pax-RF
- CG5611 (uncharacterized protein)
- CG5112 (uncharacterized protein)
- Atf3 (Activating transcription factor 3)
- CG11076 (uncharacterized protein)
- ATPsynE (ATP synthase, subunit E)
- Mal-A5 (Maltase A5)
- Glycogenin-RB
- CG1792 (uncharacterized protein)
- CG7029 (uncharacterized protein)
- gro (groucho)
- CHMP2B (Charged multivesicular body protein 2b)
- CG3437 (uncharacterized protein)
- ver (verrocchio)
- brwl (brickwall)
- CG13390 (uncharacterized protein)
- fliI (flightless I)
- Pss (Phosphatidylserine synthase)
- snRNP-U1-C (small ribonucleoprotein particle U1 subunit C)
- Mkk4 (MAP kinase kinase 4)
- RpS25 (Ribosomal protein S25)
- MRP (Multidrug-Resistance like Protein 1)
- Hexo2 (Hexosaminidase 2)
- ND-75 (NADH dehydrogenase (ubiquinone) 75 kDa subunit)
- CG13390-RA
- MED17 (Mediator complex subunit 17)
- Lon (Lon protease)
- CG8320 (uncharacterized protein)
- CG42240-RA
- Lpin (Lipin)
- Shc (SHC-adaptor protein)
- Cds (CDP-diacylglycerol synthase)
- CG3788 (uncharacterized protein)
- Cip4 (Cdc42-interacting protein 4)
- CG18549 (uncharacterized protein)
- ATPsynbeta (ATP synthase, beta subunit)
- Icmt (Isoprenylcysteine carboxyl methyltransferase)
- CG42268 (uncharacterized protein)
- Pex11
- Phf5a (PHD finger protein 5a)
- CG12118 (uncharacterized protein)
- unc-5 (unc-5)
- Afti (Aftiphilin)
- l(2)k01209 (lethal (2) k01209)
- CG8372 (uncharacterized protein)
- CG6330 (uncharacterized protein)
- Poxm (Pox meso)
- CG1602 (uncharacterized protein)
- CG13921 (uncharacterized protein)
- kuk-RB
- CG12321 (uncharacterized protein)
- ND-ASHI (NADH dehydrogenase (ubiquinone) ASHI subunit)
- tst (twister)
- Alp12 (Alkaline phosphatase 12)
- Phyhd1 (Phytanoyl-CoA dioxygenase domain containing 1)
- CG33514 (uncharacterized protein)
- SLIRP2 (SRA stem-loop interacting RNA binding protein 2)
- dnc (dunce)
- Asator (asator)
- mRpL23 (mitochondrial ribosomal protein L23)
- LRP1 (LDL receptor protein 1)
- Gcn5 (Gcn5 acetyltransferase)
- bib (big brain)
- eIF2Bbeta (eukaryotic translation initiation factor 2B subunit beta)
- by (blistery)
- CG14688-RB
- CG8360 (uncharacterized protein)
- tty (tweety)
- Gk1 (Glycerol kinase 1)
- CG13085 (uncharacterized protein)
- larp (La related protein)
- CG32243 (uncharacterized protein)
- Cip4-RB
- mRpS6 (mitochondrial ribosomal protein S6)
- Elp5 (Elongator complex protein 5)
- CG11357 (uncharacterized protein)
- Pyroxd1 (Pyridine nucleotide-disulfide oxidoreductase domain 1)
- Tsp42El (Tetraspanin 42El)
- CG3552 (uncharacterized protein)
- Tina-1 (Troponin C-akin-1)
- Sox14 (Sox box protein 14)
- CG43658 (uncharacterized protein)
- Tcs5 (Threonyl-carbamoyl synthesis 5)
- Fum1 (Fumarase 1)
- kal-1-RA
- kuk (kugelkern)

Transcription factor: OdsH (Ods-site homeobox)
